Organism: Drosophila melanogaster
Source: TransmiR v3, ChIP-seq

Level 1: binding at a predicted promoter (116):
dme-mir-312 dme-mir-992 dme-mir-1013 dme-mir-980 dme-mir-184 dme-mir-2491 dme-mir-2b-1 dme-mir-125 dme-mir-313 dme-mir-4956 dme-mir-1012 dme-mir-982 dme-mir-967 dme-mir-2498 dme-mir-4949 dme-mir-4952 dme-mir-1009 dme-mir-92a dme-mir-4964 dme-mir-263a dme-mir-4943 dme-bantam dme-mir-9c dme-mir-2494 dme-mir-4955
dme-mir-929 dme-mir-8 dme-mir-4962 dme-mir-275 dme-mir-306 dme-mir-4940 dme-mir-4958 dme-mir-970 dme-mir-999 dme-mir-4969 dme-mir-2489 dme-mir-4974 dme-mir-9377 dme-mir-92b dme-mir-4951 dme-mir-1007 dme-mir-9374 dme-mir-375 dme-mir-4917 dme-mir-9372 dme-mir-991 dme-mir-1001 dme-mir-4972 dme-mir-4987 dme-mir-1015
dme-mir-276a dme-mir-3645 dme-mir-4954 dme-mir-305 dme-mir-4980 dme-mir-7 dme-mir-986 dme-mir-4942 dme-mir-281-2 dme-mir-9379 dme-mir-3642 dme-mir-79 dme-mir-4913 dme-mir-11 dme-mir-2279 dme-mir-315 dme-mir-4971 dme-mir-283 dme-mir-4957 dme-mir-998 dme-mir-4960 dme-mir-2535b dme-mir-1005 dme-mir-4968 dme-mir-310
dme-mir-4981 dme-mir-3641 dme-mir-3644 dme-mir-2283 dme-mir-11182 dme-mir-100 dme-mir-9b dme-mir-9384 dme-mir-996 dme-mir-989 dme-mir-2497 dme-mir-2501 dme-mir-4975 dme-mir-9378 dme-mir-279 dme-mir-9373 dme-mir-4977 dme-mir-303 dme-mir-304 dme-mir-311 dme-mir-4953 dme-mir-9388 dme-mir-2493 dme-mir-1003 dme-mir-10404
dme-mir-281-1 dme-mir-4978 dme-mir-13b-2 dme-mir-3643 dme-mir-4944 dme-mir-10 dme-mir-87 dme-mir-9371 dme-mir-995 dme-mir-4984 dme-mir-2492 dme-mir-12 dme-let-7 dme-mir-4983 dme-mir-9382 dme-mir-4948

Transcription factor: Saf6 (SAGA factor-like TAF6)
